# cataract 10 multiple types

Organism: Danio rerio
Source: Alliance of Genome Resources disease annotations
Evidence codes: IEA electronic annotation

A cataract that has material basis in heterozygous mutation in the CRYBA1 gene on chromosome 17q11.

Associated genes (2):
- cryba1a (crystallin, beta A1a): implicated via orthology, IEA based on CRYBA1 (Hsa), Cryba1 (Mmu)
- cryba1b (crystallin, beta A1b): implicated via orthology, IEA based on CRYBA1 (Hsa), Cryba1 (Mmu)

Identifier: DOID:0110258
Synonyms: CRYBA1-RELATED DISORDER; CTRCT10
Parent terms: is a autosomal dominant disease; is a cataract
